Organism: Xenopus tropicalis
Source: Gene Ontology annotations
Aspect: cellular component
Evidence codes: IBA biological aspect of ancestor; IEA electronic annotation

Genes annotated directly (3):
- dst (dystonin): located in, IEA | is active in, IBA
- erbin (apurinic/apyrimidinic endodeoxyribonuclease 1): located in, IEA
- plec (plectin): is active in, IBA

GO term: hemidesmosome
A cell-substrate junction (attachment structure) found in epithelial cells that links intermediate filaments to extracellular matrices via transmembrane complexes. In vertebrates, hemidesmosomes mediate contact between the basal side of epithelial cells and the basal lamina. In C. elegans, hemidesmosomes connect epithelial cells to distinct extracellular matrices on both the apical and basal cell surfaces.
Identifier: GO:0030056
Parent terms: is a cell-substrate junction
